betaglycan
Homo sapiens, Harmonizome dataset GeneRIF Biological Term Annotations

Set type: biological term
Association: gene-biological term associations from literature-supported statements describing functions of genes
Measurement: association by literature curation

Genes (14):
ACVR2B, BGN, DCN, ENG, FST, GZMB, INHA, INHBA, INHBB, INHBC, NFKB1, TGFB1, TGFB2, TGFBR3
